Organism: Bos taurus
Source: Gene Ontology annotations
Aspect: biological process
Evidence codes: IBA biological aspect of ancestor; IEA electronic annotation

Genes annotated directly (2):
- CYP27B1 (cytochrome P450 family 27 subfamily B member 1): involved in, IEA
- ECRG4 (ECRG4 augurin precursor): involved in, IBA

Further genes annotated to more specific terms (1):
ZNF503

GO term: G1 to G0 transition
A cell cycle arrest process that results in arrest during G1 phase, whereupon the cell enters a specialized resting state known as G0 or quiescence.
Identifier: GO:0070314
Synonyms: establishment of cell quiescence; G1/G0 transition
Parent terms: is a cell cycle process
Child terms with annotated genes: G1 to G0 transition involved in cell differentiation (1)
